# GO0032729 positive regulation of interferon gamma production

Organism: Rattus norvegicus
Source: miEAA, miRWalk GO mature

microRNAs (1):
rno-miR-1-3p
